# MDFIC

Organism: Homo sapiens
Source: miEAA, miRTarBase mature

microRNAs (38):
hsa-miR-124-3p, hsa-miR-132-3p, hsa-miR-221-3p, hsa-miR-3668, hsa-miR-376a-2-5p, hsa-miR-3935, hsa-miR-487a-5p, hsa-miR-487b-5p, hsa-miR-497-3p, hsa-miR-5002-5p, hsa-miR-548a-5p, hsa-miR-548ab, hsa-miR-548ad-5p, hsa-miR-548ae-5p, hsa-miR-548ak, hsa-miR-548am-5p, hsa-miR-548ap-5p, hsa-miR-548aq-5p, hsa-miR-548ar-5p, hsa-miR-548as-5p, hsa-miR-548au-5p, hsa-miR-548av-5p, hsa-miR-548ay-5p, hsa-miR-548b-5p, hsa-miR-548bb-5p,
hsa-miR-548c-5p, hsa-miR-548d-5p, hsa-miR-548h-5p, hsa-miR-548i, hsa-miR-548j-5p, hsa-miR-548k, hsa-miR-548l, hsa-miR-548o-5p, hsa-miR-548w, hsa-miR-548y, hsa-miR-559, hsa-miR-659-3p, hsa-miR-8054
